Pathway: dopamine beta-hydroxylase deficiency pathway
Species: Homo sapiens
Database: Rat Genome Database Pathway Ontology annotations
Description: A condition resulting from alterations in the pathways of norepinephrine and epinephrine biosynthesis due to defects in the dopamine beta-hydroxylase gene (DBH). DBH catalyzes the conversion of dopamine to norepinephrine, in turn the precursor to epinephrine.
Identifier: PW:0002208
Synonyms: dopamine beta hydroxylase deficiency pathway
Parent terms: is a autonomic nervous system disease pathway
Evidence codes: EXP inferred from experiment

Genes annotated directly: EXP from SMPDB (18):
AOC1 GOT1 PNMT MIF COMT TYR HAAO DDC HGD ADH1A TAT DCT GSTZ1 ALDH3A1 FAH MAOA DBH HPD
